Organism: Homo sapiens
Source: Probes & Drugs

Targets (4):
- GYRB: inhibitor
- PARC: inhibitor
- TOP2A (DNA topoisomerase II alpha): inhibitor
- TOP2B (DNA topoisomerase II beta): inhibitor

Compound: ROSOXACIN
